Organism: Homo sapiens
Source: Harmonizome dataset HuGE Navigator Gene-Phenotype Associations
Set type: phenotype
Association: gene-phenotype associations by automated GWAS curation
Measurement: genetic association by text-mining

Genes (36):
- ACE (angiotensin I converting enzyme)
- ADD1 (adducin 1)
- ADD2 (adducin 2)
- ADM (adrenomedullin)
- ADRA1A (adrenoceptor alpha 1A)
- ADRA1B (adrenoceptor alpha 1B)
- ADRA2A (adrenoceptor alpha 2A)
- ADRB1 (adrenoceptor beta 1)
- ADRB2 (adrenoceptor beta 2)
- ADRB3 (adrenoceptor beta 3)
- AGT (angiotensinogen)
- AGTR1 (angiotensin II receptor type 1)
- APOL1 (apolipoprotein L1)
- CHGA (chromogranin A)
- CYP11B2 (cytochrome P450 family 11 subfamily B member 2)
- CYP2C9 (cytochrome P450 family 2 subfamily C member 9)
- DRD1 (dopamine receptor D1)
- EPO (erythropoietin)
- GNB3 (G protein subunit beta 3)
- GRK4 (G protein-coupled receptor kinase 4)
- GSTM1 (glutathione S-transferase mu 1)
- IL6 (interleukin 6)
- INS (insulin)
- IRS1 (insulin receptor substrate 1)
- MTHFR (methylenetetrahydrofolate reductase)
- MYH9 (myosin heavy chain 9)
- NAT8 (N-acetyltransferase 8 (putative))
- NOS3 (nitric oxide synthase 3)
- NPPA (natriuretic peptide A)
- NR3C2 (nuclear receptor subfamily 3 group C member 2)
- SLC12A3 (solute carrier family 12 member 3)
- SLC6A2 (solute carrier family 6 member 2)
- SLC8A1 (solute carrier family 8 member A1)
- TGFB1 (transforming growth factor beta 1)
- VDR (vitamin D receptor)
- WNK4 (WNK lysine deficient protein kinase 4)

Gene list: Hypertension, Renal
